# melanocortin receptor activity

Organism: Gallus gallus
Source: Gene Ontology annotations
Aspect: molecular function
Evidence codes: IBA biological aspect of ancestor; IEA electronic annotation

Combining with melanocortin to initiate a change in cell activity.

Genes annotated directly (1):
- MC5R (melanocortin 5 receptor): enables, IEA; IBA

Genes annotated directly: enables, IEA (5):
HTR7, MC1R, MC2R, MC3R, MC4R

Further genes annotated to more specific terms (1):
OPRM1

Identifier: GO:0004977
Parent terms: is a G protein-coupled peptide receptor activity
Child terms with annotated genes: corticotropin receptor activity (5); beta-endorphin receptor activity (1); melanocyte-stimulating hormone receptor activity (4)
